autoimmune lymphoproliferative syndrome
Mus musculus, Alliance of Genome Resources disease annotations

A hypersensitivity reaction type IV disease that is an inherited disorder in which the body cannot properly regulate the number of immune system cells (lymphocytes). It is characterized by the production of an abnormally large number of lymphocytes. Accumulation of excess lymphocytes results in enlargement of the lymph nodes, the liver, and the spleen.

Identifier: DOID:6688
Synonyms: ALPS; autoimmune lymphoproliferative syndromes; Canale-Smith syndrome
Parent terms: is a lymphoproliferative syndrome; is a hypersensitivity reaction type IV disease; is a autoimmune disease
Child terms with annotated genes: autoimmune lymphoproliferative syndrome type 2B (1); autoimmune lymphoproliferative syndrome type 4 (1); autoimmune lymphoproliferative syndrome type 3 (1)
Evidence codes: IEA electronic annotation; TAS traceable author statement

Associated genes (3):
- Ctla4 (cytotoxic T-lymphocyte-associated protein 4): implicated via orthology, IEA based on CTLA4 (Hsa)
- Fas (Fas cell surface death receptor): implicated, TAS (Fas<lpr-cg>) PMID:2302830; TAS (Fas<lpr-cg>) PMID:2406366; TAS (Fas<tm1Osa>) PMID:8700897; 1 more | implicated via orthology, IEA based on FAS (Hsa)
- Fasl (Fas ligand): implicated, TAS (Fasl<gld>) PMID:6693832; TAS (Fasl<gld>) | implicated via orthology, IEA based on FASLG (Hsa)

Further genes annotated to more specific terms (3):
- Prkcd (protein kinase C, delta)
- Casp8 (caspase 8)
- Nras (Nras proto-oncogene, GTPase)
